# protein heterotetramerization

Organism: Xenopus laevis
Source: Gene Ontology annotations
Aspect: biological process
Evidence codes: IDA direct assay; ISS sequence or structural similarity

The formation of a protein heterotetramer, a macromolecular structure consisting of four noncovalently associated subunits, of which not all are identical.

Genes annotated directly (1):
- grin2a.L (glutamate receptor, ionotropic, N-methyl D-aspartate 2A L homeolog): acts upstream of or within, IDA PMID:28232581

Genes annotated directly: acts upstream of or within, ISS (6):
- farsa.S (phenylalanyl-tRNA synthetase subunit alpha S homeolog)
- cpsf6.S (cleavage and polyadenylation specific factor 6 S homeolog)
- nudt21.L (nudix hydrolase 21 L homeolog)
- krt78.8.L (keratin 78, gene 8 L homeolog)
- krt78.6.L (keratin 78, gene 6 L homeolog)
- farsa.L (phenylalanyl-tRNA synthetase subunit alpha L homeolog)

Identifier: GO:0051290
Synonyms: protein heterotetramer assembly; protein heterotetramer biosynthesis; protein heterotetramer biosynthetic process; protein heterotetramer formation
Parent terms: is a protein tetramerization; is a protein heterooligomerization
